microRNA set: negative regulation of microvillus assembly (GO:1903697)
Species: Mus musculus
Database: miEAA, GO Annotations indirect mature

microRNAs (1):
mmu-miR-324-3p
